trans-synaptic signaling by neuropeptide
Homo sapiens, SynGO

GO term: GO:0099540

Annotated genes (1):
- ALK (ALK receptor tyrosine kinase): PMID 22949158 (intacttissue, generic, knockout, rnai)
